GO term: nucleoside triphosphate biosynthetic process
Species: Homo sapiens
Database: Gene Ontology annotations
Description: The chemical reactions and pathways resulting in the formation of a nucleoside triphosphate, a compound consisting of a nucleobase linked to a deoxyribose or ribose sugar esterified with triphosphate on the sugar.
Identifier: GO:0009142
Synonyms: nucleoside triphosphate anabolism; nucleoside triphosphate biosynthesis; nucleoside triphosphate formation; nucleoside triphosphate synthesis
Parent terms: is a biosynthetic process; is a nucleoside triphosphate metabolic process
Child terms with annotated genes: GTP biosynthetic process (10); UTP biosynthetic process (9); CTP biosynthetic process (16); ATP biosynthetic process (80); ITP biosynthetic process (2)
Aspect: biological process
Evidence codes: IBA biological aspect of ancestor; IDA direct assay; IEA electronic annotation

Genes annotated directly (4):
- NME2 (NME/NM23 nucleoside diphosphate kinase 2): involved in, IDA PMID:1851158; IDA PMID:25679041; IBA
- NME1 (NME/NM23 nucleoside diphosphate kinase 1): involved in, IDA PMID:19956735; IDA PMID:23519676; IDA PMID:33903070; IDA PMID:8810265; 1 more
- NME3 (NME/NM23 nucleoside diphosphate kinase 3): involved in, IDA PMID:30587587; IDA PMID:39337255; IBA
- AK1 (adenylate kinase 1): involved in, IEA

Genes annotated directly: involved in, IBA (4):
- AK3 (adenylate kinase 3)
- AK4 (adenylate kinase 4)
- AK4P3 (adenylate kinase 4 pseudogene 3)
- NME4 (NME/NM23 nucleoside diphosphate kinase 4)

Further genes annotated to more specific terms (94):
- MT-ATP8 (mitochondrially encoded ATP synthase 8)
- NDUFV1 (NADH:ubiquinone oxidoreductase core subunit V1)
- IMPDH2 (inosine monophosphate dehydrogenase 2)
- NDUFC2 (NADH:ubiquinone oxidoreductase subunit C2)
- NDUFS8 (NADH:ubiquinone oxidoreductase core subunit S8)
- NDUFB10 (NADH:ubiquinone oxidoreductase subunit B10)
- NME7 (NME/NM23 family member 7)
- ATP5MK (ATP synthase membrane subunit k)
- ATP5MJ (ATP synthase membrane subunit j)
- NDUFB8 (NADH:ubiquinone oxidoreductase subunit B8)
- ATP5F1E (ATP synthase F1 subunit epsilon)
- CTPS1 (CTP synthase 1)
- MT-ATP6 (mitochondrially encoded ATP synthase 6)
- CAD (carbamoyl-phosphate synthetase 2, aspartate transcarbamylase, and dihydroorotase)
- NDUFB9 (NADH:ubiquinone oxidoreductase subunit B9)
- NDUFA11 (NADH:ubiquinone oxidoreductase subunit A11)
- NDUFS7 (NADH:ubiquinone oxidoreductase core subunit S7)
- STOML2 (stomatin like 2)
- ATP5MC1 (ATP synthase membrane subunit c locus 1)
- NDUFA6 (NADH:ubiquinone oxidoreductase subunit A6)
- ATP5MGL (ATP synthase membrane subunit g like)
- ATP5PD (ATP synthase peripheral stalk subunit d)
- NDUFA8 (NADH:ubiquinone oxidoreductase subunit A8)
- ATP5F1C (ATP synthase F1 subunit gamma)
- NDUFB3 (NADH:ubiquinone oxidoreductase subunit B3)
- ATP5MC3 (ATP synthase membrane subunit c locus 3)
- UCKL1 (uridine-cytidine kinase 1 like 1)
- MT-ND4 (mitochondrially encoded NADH dehydrogenase 4)
- UCK1 (uridine-cytidine kinase 1)
- MT-ND5 (mitochondrially encoded NADH dehydrogenase 5)
- CTPS2 (CTP synthase 2)
- UCK2 (uridine-cytidine kinase 2)
- NDUFS5 (NADH:ubiquinone oxidoreductase subunit S5)
- MT-ND4L (mitochondrially encoded NADH 4L dehydrogenase)
- NDUFS1 (NADH:ubiquinone oxidoreductase core subunit S1)
- NDUFA12 (NADH:ubiquinone oxidoreductase subunit A12)
- NDUFS4 (NADH:ubiquinone oxidoreductase subunit S4)
- ATP5F1B (ATP synthase F1 subunit beta)
- NDUFB7 (NADH:ubiquinone oxidoreductase subunit B7)
- MT-ND2 (mitochondrially encoded NADH dehydrogenase 2)
- ATP5F1D (ATP synthase F1 subunit delta)
- IMPDH1 (inosine monophosphate dehydrogenase 1)
- LDHC (lactate dehydrogenase C)
- NDUFB1 (NADH:ubiquinone oxidoreductase subunit B1)
- PRKAG2 (protein kinase AMP-activated non-catalytic subunit gamma 2)
- ATP5F1EP2 (ATP synthase F1 subunit epsilon pseudogene 2)
- NDUFA13 (NADH:ubiquinone oxidoreductase subunit A13)
- UMPS (uridine monophosphate synthetase)
- NDUFS6 (NADH:ubiquinone oxidoreductase subunit S6)
- NDUFA2 (NADH:ubiquinone oxidoreductase subunit A2)
- NDUFAB1 (NADH:ubiquinone oxidoreductase subunit AB1)
- NDUFV3 (NADH:ubiquinone oxidoreductase subunit V3)
- NDUFS2 (NADH:ubiquinone oxidoreductase core subunit S2)
- NME5 (NME/NM23 family member 5)
- NDUFV2 (NADH:ubiquinone oxidoreductase core subunit V2)
- SDHA (succinate dehydrogenase complex flavoprotein subunit A)
- NDUFA9 (NADH:ubiquinone oxidoreductase subunit A9)
- ATP5F1A (ATP synthase F1 subunit alpha)
- NDUFS3 (NADH:ubiquinone oxidoreductase core subunit S3)
- VPS9D1 (VPS9 domain containing 1)
- NDUFB4 (NADH:ubiquinone oxidoreductase subunit B4)
- ATP5PB (ATP synthase peripheral stalk-membrane subunit b)
- ATP6V0C (ATPase H+ transporting V0 subunit c)
- NUDT2 (nudix hydrolase 2)
- ATP5MC2 (ATP synthase membrane subunit c locus 2)
- TGFB1 (transforming growth factor beta 1)
- NDUFB5 (NADH:ubiquinone oxidoreductase subunit B5)
- NDUFA3 (NADH:ubiquinone oxidoreductase subunit A3)
- NME6 (NME/NM23 nucleoside diphosphate kinase 6)
- NDUFB2 (NADH:ubiquinone oxidoreductase subunit B2)
- ATP5ME (ATP synthase membrane subunit e)
- SDHC (succinate dehydrogenase complex subunit C)
- ATP5MF (ATP synthase membrane subunit f)
- ATP5MG (ATP synthase membrane subunit g)
- NDUFB6 (NADH:ubiquinone oxidoreductase subunit B6)
- SDHD (succinate dehydrogenase complex subunit D)
- NDUFB11 (NADH:ubiquinone oxidoreductase subunit B11)
- DHODH (dihydroorotate dehydrogenase (quinone))
- MIMS2 (mitochondrial inner membrane structural 2)
- SDHB (succinate dehydrogenase complex iron sulfur subunit B)
- ATP5PO (ATP synthase peripheral stalk subunit OSCP)
- NDUFC1 (NADH:ubiquinone oxidoreductase subunit C1)
- NDUFA7 (NADH:ubiquinone oxidoreductase subunit A7)
- MT-ND6 (mitochondrially encoded NADH dehydrogenase 6)
- NDUFA10 (NADH:ubiquinone oxidoreductase subunit A10)
- NDUFA5 (NADH:ubiquinone oxidoreductase subunit A5)
- NDUFA1 (NADH:ubiquinone oxidoreductase subunit A1)
- ALDOA (aldolase, fructose-bisphosphate A)
- COX11 (cytochrome c oxidase copper chaperone COX11)
- ATP5PF (ATP synthase peripheral stalk subunit F6)
- MT-ND3 (mitochondrially encoded NADH dehydrogenase 3)
- SLC25A13 (solute carrier family 25 member 13)
- MT-ND1 (mitochondrially encoded NADH dehydrogenase 1)
- NME9 (NME/NM23 family member 9)
